Organism: Homo sapiens
Source: CellMarker 2.0
Tissue: Heart
Condition: normal

Marker genes (2):
- MYH11 (myosin heavy chain 11): review (PMID 32040933)
- α-SMA: review (PMID 32040933)

Cell type: Vascular smooth muscle cell(VSMC), Heart
Cell Ontology: CL:0000359
Papers: Cardiac Fibroblast Diversity. Annual review of physiology 2020 (PMID 32040933)
